Organism: Macaca mulatta
Source: Gene Ontology annotations
Aspect: molecular function
Evidence codes: IBA biological aspect of ancestor; IEA electronic annotation

Genes annotated directly (7):
- A0A5F8AC68: enables, IBA
- DCPS (decapping enzyme, scavenger): enables, IBA; IEA
- EIF4E (eukaryotic translation initiation factor 4E): enables, IEA; IBA
- EIF4E2 (eukaryotic translation initiation factor 4E family member 2): enables, IBA; IEA
- EIF4E3 (eukaryotic translation initiation factor 4E family member 3): enables, IBA
- NCBP2 (nuclear cap binding protein subunit 2): enables, IBA; IEA
- NCBP2L (nuclear cap binding protein subunit 2 like): enables, IBA

Genes annotated directly: enables, IEA (6):
NCBP1, NCBP3, LARP1, ITGAE, GEMIN5, AGO2

GO term: RNA 7-methylguanosine cap binding
Binding to a 7-methylguanosine group added cotranscriptionally to the 5' end of RNA molecules transcribed by polymerase II.
Identifier: GO:0000340
Synonyms: RNA m7G cap binding
Parent terms: is a RNA cap binding
